# positive regulation of peroxisome proliferator activated receptor signaling pathway

Organism: Macaca mulatta
Source: Gene Ontology annotations
Aspect: biological process
Evidence codes: IEA electronic annotation; ISS sequence or structural similarity

Any process that activates or increases the frequency, rate or extent of the peroxisome proliferator activated receptor signaling pathway.

Genes annotated directly (1):
- PTGIS (prostaglandin I2 synthase): involved in, IEA; ISS

Genes annotated directly: involved in, IEA (5):
- ASXL2 (ASXL transcriptional regulator 2)
- CITED2 (Cbp/p300 interacting transactivator with Glu/Asp rich carboxy-terminal domain 2)
- FABP5 (fatty acid binding protein 5)
- GPS2 (G protein pathway suppressor 2)
- LMO3 (LIM domain only 3)

Identifier: GO:0035360
Synonyms: positive regulation of peroxisome proliferator activated receptor signalling pathway; positive regulation of peroxisome proliferator-activated receptor signaling pathway; positive regulation of PPAR signaling pathway
Parent terms: is a regulation of peroxisome proliferator activated receptor signaling pathway; is a positive regulation of intracellular signal transduction
Regulates: positively regulates peroxisome proliferator activated receptor signaling pathway
